# ribonucleoprotein complex assembly

Organism: Homo sapiens
Source: Harmonizome dataset GO Biological Process Annotations 2015
Set type: biological process

The aggregation, arrangement and bonding together of proteins and RNA molecules to form a ribonucleoprotein complex. (Gene Ontology, GO_0022618)

Genes (145):
- VCX (variable charge X-linked)
- YTHDC1 (YTH N6-methyladenosine RNA binding protein C1)
- SNRPD1 (small nuclear ribonucleoprotein D1 polypeptide)
- DDX23 (DEAD-box helicase 23)
- PHAX (phosphorylated adaptor for RNA export)
- CIRBP (cold inducible RNA binding protein)
- SNRPE (small nuclear ribonucleoprotein polypeptide E)
- EIF3E (eukaryotic translation initiation factor 3 subunit E)
- POLR2D (RNA polymerase II subunit D)
- PRPF3 (pre-mRNA processing factor 3)
- PRMT5 (protein arginine methyltransferase 5)
- TICRR (TOPBP1 interacting checkpoint and replication regulator)
- C1QBP (complement C1q binding protein)
- GEMIN7 (gem nuclear organelle associated protein 7)
- SRPK2 (SRSF protein kinase 2)
- RBMXL1 (RBMX like 1)
- DYNC1H1 (dynein cytoplasmic 1 heavy chain 1)
- EIF3C (eukaryotic translation initiation factor 3 subunit C)
- EFL1 (elongation factor like GTPase 1)
- ADAR (adenosine deaminase RNA specific)
- NIP7 (nucleolar pre-rRNA processing protein NIP7)
- CLNS1A (chloride nucleotide-sensitive channel 1A)
- LIMD1 (LIM domain containing 1)
- LSM14A (LSM14A mRNA processing body assembly factor)
- TARBP2 (TARBP2 subunit of RISC loading complex)
- SF3A3 (splicing factor 3a subunit 3)
- BRIX1 (biogenesis of ribosomes BRX1)
- SRSF12 (serine and arginine rich splicing factor 12)
- SNUPN (snurportin 1)
- RRP7A (ribosomal RNA processing 7 homolog A)
- LUC7L3 (LUC7 like 3 pre-mRNA splicing factor)
- EIF3M (eukaryotic translation initiation factor 3 subunit M)
- CELF1 (CUGBP Elav-like family member 1)
- SNRPB (small nuclear ribonucleoprotein polypeptides B and B1)
- MBNL1 (muscleblind like splicing regulator 1)
- GRB7 (growth factor receptor bound protein 7)
- USP39 (ubiquitin specific peptidase 39)
- CD2BP2 (CD2 cytoplasmic tail binding protein 2)
- EIF3CL (eukaryotic translation initiation factor 3 subunit C like)
- PRMT7 (protein arginine methyltransferase 7)
- DDX20 (DEAD-box helicase 20)
- PSIP1 (PC4 and SRSF1 interacting protein 1)
- NCBP1 (nuclear cap binding protein subunit 1)
- GEMIN8 (gem nuclear organelle associated protein 8)
- EIF3F (eukaryotic translation initiation factor 3 subunit F)
- SBDS (SBDS ribosome maturation factor)
- TSR1 (TSR1 ribosome maturation factor)
- ZNHIT6 (zinc finger HIT-type containing 6)
- SRSF5 (serine and arginine rich splicing factor 5)
- SETX (senataxin)
- BMS1 (BMS1 ribosome biogenesis factor)
- RPS15 (ribosomal protein S15)
- STRAP (serine/threonine kinase receptor associated protein)
- LUC7L (LUC7 like)
- SRSF9 (serine and arginine rich splicing factor 9)
- OGFOD1 (2-oxoglutarate and iron dependent oxygenase domain containing 1)
- LUC7L2 (LUC7 like 2, pre-mRNA splicing factor)
- NOCT (nocturnin)
- EIF2D (eukaryotic translation initiation factor 2D)
- PTBP2 (polypyrimidine tract binding protein 2)
- PRPF19 (pre-mRNA processing factor 19)
- SNRPF (small nuclear ribonucleoprotein polypeptide F)
- DENR (density regulated re-initiation and release factor)
- ATXN2 (ataxin 2)
- RPF2 (ribosome production factor 2 homolog)
- USP4 (ubiquitin specific peptidase 4)
- RPS14 (ribosomal protein S14)
- ZRSR2 (zinc finger CCCH-type, RNA binding motif and serine/arginine rich 2)
- RAMAC (RNA guanine-7 methyltransferase activating subunit)
- CELF4 (CUGBP Elav-like family member 4)
- PIH1D1 (PIH1 domain containing 1)
- GCFC2 (GC-rich sequence DNA-binding factor 2)
- EIF3A (eukaryotic translation initiation factor 3 subunit A)
- RPS17 (ribosomal protein S17)
- NUFIP1 (nuclear FMR1 interacting protein 1)
- SF3A2 (splicing factor 3a subunit 2)
- EIF3K (eukaryotic translation initiation factor 3 subunit K)
- EIF3B (eukaryotic translation initiation factor 3 subunit B)
- AGO4 (argonaute RISC component 4)
- RBM5 (RNA binding motif protein 5)
- RC3H1 (ring finger and CCCH-type domains 1)
- RPSA (ribosomal protein SA)
- SART3 (spliceosome associated factor 3, U4/U6 recycling protein)
- MPV17L2 (MPV17 mitochondrial inner membrane protein like 2)
- GEMIN4 (gem nuclear organelle associated protein 4)
- SHQ1 (SHQ1, H/ACA ribonucleoprotein assembly factor)
- ERAL1 (Era like 12S mitochondrial rRNA chaperone 1)
- ATXN2L (ataxin 2 like)
- EIF3D (eukaryotic translation initiation factor 3 subunit D)
- SMNDC1 (survival motor neuron domain containing 1)
- TXNL4B (thioredoxin like 4B)
- SRSF6 (serine and arginine rich splicing factor 6)
- RPS6 (ribosomal protein S6)
- SNRNP200 (small nuclear ribonucleoprotein U5 subunit 200)
- MTERF4 (mitochondrial transcription termination factor 4)
- GEMIN2 (gem nuclear organelle associated protein 2)
- SLU7 (spliceosome associated SLU7)
- GEMIN5 (gem nuclear organelle associated protein 5)
- NCBP2 (nuclear cap binding protein subunit 2)
- SNRPD3 (small nuclear ribonucleoprotein D3 polypeptide)
- DICER1 (dicer 1, ribonuclease III)
- WDR77 (WD repeat domain 77)
- MCTS1 (MCTS1 re-initiation and release factor)
- NSUN4 (NOP2/Sun RNA methyltransferase 4)
- AGO2 (argonaute RISC catalytic component 2)
- RPL38 (ribosomal protein L38)
- PUM2 (pumilio RNA binding family member 2)
- SCAF11 (SR-related CTD associated factor 11)
- DDX39B (DExD-box helicase 39B)
- AGO1 (argonaute RISC component 1)
- SF3A1 (splicing factor 3a subunit 1)
- EIF3H (eukaryotic translation initiation factor 3 subunit H)
- SNRPC (small nuclear ribonucleoprotein polypeptide C)
- SRSF1 (serine and arginine rich splicing factor 1)
- NPM1 (nucleophosmin 1)
- RPF1 (ribosome production factor 1 homolog)
- DDX1 (DEAD-box helicase 1)
- EIF3J (eukaryotic translation initiation factor 3 subunit J)
- CNOT7 (CCR4-NOT transcription complex subunit 7)
- SNRPG (small nuclear ribonucleoprotein polypeptide G)
- CRNKL1 (crooked neck pre-mRNA splicing factor 1)
- DDX6 (DEAD-box helicase 6)
- AGO3 (argonaute RISC catalytic component 3)
- SF1 (splicing factor 1)
- EIF6 (eukaryotic translation initiation factor 6)
- PRPF6 (pre-mRNA processing factor 6)
- EIF2A (eukaryotic translation initiation factor 2A)
- CLP1 (cleavage factor polyribonucleotide kinase subunit 1)
- NOL3 (nucleolar protein 3)
- DDX3X (DEAD-box helicase 3 X-linked)
- EIF3I (eukaryotic translation initiation factor 3 subunit I)
- TGS1 (trimethylguanosine synthase 1)
- SRSF10 (serine and arginine rich splicing factor 10)
- TXNL4A (thioredoxin like 4A)
- RPS19 (ribosomal protein S19)
- GEMIN6 (gem nuclear organelle associated protein 6)
- PATL1 (PAT1 homolog 1, processing body mRNA decay factor)
- PRPF8 (pre-mRNA processing factor 8)
- SFSWAP (splicing factor SWAP)
- EIF3G (eukaryotic translation initiation factor 3 subunit G)
- SART1 (spliceosome associated factor 1, recruiter of U4/U6.U5 tri-snRNP)
- PRPF31 (pre-mRNA processing factor 31)
- SNRPD2 (small nuclear ribonucleoprotein D2 polypeptide)
- BICD1 (BICD cargo adaptor 1)
- EIF3L (eukaryotic translation initiation factor 3 subunit L)

Link: http://amigo.geneontology.org/amigo/term/GO:0022618
